Set: DDX27
Species: Homo sapiens
Database: Harmonizome dataset NURSA Protein-Protein Interactions
Description: DEAD (Asp-Glu-Ala-Asp) box polypeptide 27. DEAD box proteins, characterized by the conserved motif Asp-Glu-Ala-Asp (DEAD), are putative RNA helicases. They are implicated in a number of cellular processes involving alteration of RNA secondary structure such as translation initiation, nuclear and mitochondrial splicing, and ribosome and spliceosome assembly. Based on their distribution patterns, some members of this family are believed to be involved in embryogenesis, spermatogenesis, and cellular growth and division. This gene encodes a DEAD box protein, the function of which has not been determined. [provided by RefSeq, Jul 2008] (NCBI Entrez Gene Database, 55661)
Link: http://www.ncbi.nlm.nih.gov/gene/55661
Set type: interacting protein
Association: protein-protein associations by co-occurrence of proteins in complexes recovered using IP-MS
Measurement: protein complex by immuno-precipitation followed by mass spectrometry

Genes (6):
PHF3 NPAT SLX4 MAGEH1 CDT1 PPP2R3B
